Organism: Homo sapiens
Source: Harmonizome
Statements describing functions of genes distilled from biomedical publications

organohalogen: AHR, AHRR, AR
pnn: BCL2L1, CDH1, CTBP1, ESRP1, PNN, SRSF1
  A dense extracellular matrix (ECM) structure that forms around many neuronal cell bodies and dendrites late in development and is responsible for synaptic stabilization in the adult brain. (Gene Ontology, GO_0072534)
amot130: AMOT, ITCH, LATS1, LATS2, YAP1
xpressed: IGFBP3, IGFBP5
mammaglobins: SCGB2A1, SCGB2A2
chd1l: CHD1, CHD1L
  chromodomain helicase DNA binding protein 1-like. This gene encodes a DNA helicase protein involved in DNA repair. The protein converts ATP to add poly(ADP-ribose) as it regulates chromatin relaxation following DNA damage. Several alternatively spliced transcripts variants have been described for this gene. [provided by RefSeq, Jan 2012] (NCBI Entrez Gene Database, 9557)
clpp: CLPP, LONP1, TP53
  caseinolytic mitochondrial matrix peptidase proteolytic subunit. The protein encoded by this gene belongs to the peptidase family S14 and hydrolyzes proteins into small peptides in the presence of ATP and magnesium. The protein is transported into mitochondrial matrix and is associated with the inner mitochondrial membrane. [provided by RefSeq, Jul 2008] (NCBI Entrez Gene Database, 8192)
ctsl: BRCA1, CST6, CTSB, CTSL, CTSV
duoxa2: DUOX2, DUOXA2, STAT1
plooh: PLA2G7, PON1
appbp1: NAE1, TP53BP2, TRIP12
p14arfp15ink4bp16ink4a: CDKN1C, CDKN2B
hoxa4: HOXA4, HOXA5, HOXA9, HOXB4, HOXD3, MEIS1
misp: MISP, PLK1
  mitotic spindle positioning.  (NCBI Entrez Gene Database, 126353)
cd207: CD1A, CD207
mtmr4: BMP2, MTMR4, NEDD4, TGFB1
  myotubularin related protein 4.  (NCBI Entrez Gene Database, 9110)
snb19: CTSB, PLAUR, TFPI2
slc2a3: HDAC1, KDM3A, MIR106A, SLC2A1, SLC2A2, SLC2A3
  solute carrier family 2 (facilitated glucose transporter), member 3.  (NCBI Entrez Gene Database, 6515)
dendrin: DDN, YAP1
znf365: RAB3GAP1, ZNF365
  zinc finger protein 365. This gene encodes several isoforms which have different expression patterns and functions. Mutation in this gene is associated with uric acid nephrolithiasis (UAN). Alternatively spliced variants, encoding distinct proteins, have been identified. [provided by RefSeq, May 2010] (NCBI Entrez Gene Database, 22891)
kctd1: CTNNB1, KCTD1, TFAP2A
  potassium channel tetramerization domain containing 1.  (NCBI Entrez Gene Database, 284252)
xenobioticinduced: CYP1A1, CYP1A2, NR1I3
pphe15ile: COL1A2, PAX9
upf: RNPS1, UPF1, UPF2, UPF3A
amont: ADH1B, ALDH2
tnpo3depleted: CPSF6, TNPO3
fdft1: CTSB, FDFT1
  farnesyl-diphosphate farnesyltransferase 1. This gene encodes a membrane-associated enzyme located at a branch point in the mevalonate pathway. The encoded protein is the first specific enzyme in cholesterol biosynthesis, catalyzing the dimerization of two molecules of farnesyl diphosphate in a two-step reaction to form squalene. [provided by RefSeq, Jul 2008] (NCBI Entrez Gene Database, 2222)
chemosensitizer: BIN1, MIR302B
brd3: BRD2, BRD3, BRD4, BRD7, GATA1
  bromodomain containing 3. This gene was identified based on its homology to the gene encoding the RING3 protein, a serine/threonine kinase. The gene localizes to 9q34, a region which contains several major histocompatibility complex (MHC) genes. The function of the encoded protein is not known. [provided by RefSeq, Jul 2008] (NCBI Entrez Gene Database, 8019)
xenoresponses: CD46, HLA-E

Collection: GeneRIF Biological Term Annotations
